# Monoblastic Leukemia

Organism: Homo sapiens
Source: Harmonizome dataset DisGeNET Gene-Disease Associations
Set type: disease
Association: gene-disease associations curated from genetic association studies
Measurement: genetic association by data aggregation from genome-wide association and other genetic association studies

Genes (13):
- F3 (coagulation factor III, tissue factor)
- FUT4 (fucosyltransferase 4)
- GABPA (GA binding protein transcription factor subunit alpha)
- IRF1 (interferon regulatory factor 1)
- KIT (KIT proto-oncogene, receptor tyrosine kinase)
- LILRB4 (leukocyte immunoglobulin like receptor B4)
- MTOR (mechanistic target of rapamycin kinase)
- NFE2L2 (NFE2 like bZIP transcription factor 2)
- PLSCR1 (phospholipid scramblase 1)
- PTK2B (protein tyrosine kinase 2 beta)
- SCN4A (sodium voltage-gated channel alpha subunit 4)
- THBD (thrombomodulin)
- TNFRSF1A (TNF receptor superfamily member 1A)

Link: https://www.disgenet.org/browser/0/1/0/C1321422
